TRC complex
Sus scrofa, Gene Ontology annotations

A protein complex found in yeast that contains GET4, MDY2 (GET5), SGT2, and at least two heat shock proteins, HSP104 and YBR137W. The TRC complex transfers tail-anchored (TA) proteins to GET3 for targeting to the endoplasmic reticulum membrane.

Identifier: GO:0072380
Synonyms: TMD recognition complex
Parent terms: is a ER membrane insertion complex
Aspect: cellular component
Evidence codes: IBA biological aspect of ancestor

Genes annotated directly (2):
- SGTA (small glutamine rich tetratricopeptide repeat co-chaperone alpha): part of, IBA
- SGTB (small glutamine rich tetratricopeptide repeat co-chaperone beta): part of, IBA
